Relations of Homo sapiens SUPT20H in MSigDB transcription factor motif sets, through Pathway Commons

SUPT20H has its expression controlled by SP1.